Delayed peripheral myelination
Homo sapiens, Human Phenotype Ontology gene annotations

Delayed myelination in the peripheral nervous system.

Identifier: HP:0011401
Parent terms: is a Abnormal peripheral myelination; is a Delayed myelination

Genes with this phenotype in their diseases (2):
- ASXL1 (ASXL transcriptional regulator 1): Bohring-Opitz syndrome (OMIM:605039)
- HACE1 (HECT domain and ankyrin repeat containing E3 ubiquitin protein ligase 1): Spastic paraplegia-severe developmental delay-epilepsy syndrome (ORPHA:464282, occasional)
